GO term: 2-phenylethylamine receptor activity
Species: Mus musculus
Database: Gene Ontology annotations
Description: Combining with the biogenic amine 2-phenylethylamine to initiate a change in cell activity.
Identifier: GO:1990080
Synonyms: beta-phenylethylamine receptor activity
Parent terms: is a G protein-coupled amine receptor activity
Aspect: molecular function
Evidence codes: IBA biological aspect of ancestor; IDA direct assay; IMP mutant phenotype

Genes annotated directly (1):
- Taar4 (trace amine-associated receptor 4): enables, IDA PMID:16878137; IDA PMID:21690383; IMP PMID:23624375; IBA
